Organism: Xenopus tropicalis
Source: Gene Ontology annotations
Aspect: biological process
Evidence codes: IEA electronic annotation

Genes annotated directly (1):
- dna2 (DNA replication helicase/nuclease 2): acts upstream of or within, IEA

GO term: telomere maintenance via semi-conservative replication
The process in which telomeric DNA is synthesized semi-conservatively by the conventional replication machinery and telomeric accessory factors as part of cell cycle DNA replication.
Identifier: GO:0032201
Parent terms: is a telomere maintenance; is a cell cycle process; part of nuclear DNA replication
